PD182155
Homo sapiens, Probes & Drugs

Targets (11):
- HDAC11 (histone deacetylase 11): biochemical pActivity 6.21
- HDAC10 (histone deacetylase 10): biochemical pActivity 6.21
- HDAC9 (histone deacetylase 9): biochemical pActivity 6.21
- HDAC3 (histone deacetylase 3): biochemical pActivity 6.21
- HDAC4 (histone deacetylase 4): biochemical pActivity 6.21
- HDAC7 (histone deacetylase 7): biochemical pActivity 6.21
- HDAC2 (histone deacetylase 2): biochemical pActivity 6.21
- HDAC8 (histone deacetylase 8): biochemical pActivity 6.21
- HDAC1 (histone deacetylase 1): biochemical pActivity 6.21
- HDAC6 (histone deacetylase 6): biochemical pActivity 6.21
- HDAC5 (histone deacetylase 5): biochemical pActivity 6.21
